# cardiac muscle contraction

Organism: Gallus gallus
Source: Gene Ontology annotations
Aspect: biological process
Evidence codes: IBA biological aspect of ancestor; IEA electronic annotation

Muscle contraction of cardiac muscle tissue.

Genes annotated directly: involved in, IEA (11):
A0A8V1A1B4, KCNH2, KCNQ1, KCNE5, DMD, A0A8V0ZUU8, ATP1B1, CASQ2, SCN4B, RYR2, GRK2

Genes annotated directly: involved in, IBA; IEA (5):
CSRP3, MYL3, MYL4, TCAP, TNNT2

Genes annotated directly: involved in, IBA (7):
- MYH7 (myosin, heavy chain 7, cardiac muscle, beta)
- MYL2 (myosin, light chain 2, regulatory, cardiac, slow)
- P02610
- TNNC1 (troponin C1, slow skeletal and cardiac type)
- TNNI2 (troponin I2, fast skeletal type)
- TNNI3 (troponin I type 3 (cardiac))
- TPM1 (tropomyosin 1)

Further genes annotated to more specific terms (17):
- KCNJ8 (Potassium inwardly rectifying channel subfamily J member 8)
- ANK2 (ankyrin 2)
- KCNE2 (potassium voltage-gated channel subfamily E regulatory subunit 2)
- GPD1L (glycerol-3-phosphate dehydrogenase 1 like)
- KCNJ5 (Potassium inwardly rectifying channel subfamily J member 5)
- KCNE3 (potassium voltage-gated channel subfamily E regulatory subunit 3)
- GSN (gelsolin)
- KCNJ2 (Potassium inwardly rectifying channel subfamily J member 2)
- CACNA1C (calcium voltage-gated channel subunit alpha1 C)
- CACNB2 (calcium voltage-gated channel auxiliary subunit beta 2)
- CACNA1D (calcium voltage-gated channel subunit alpha1 D)
- PKP2 (plakophilin 2)
- KCNE1 (potassium voltage-gated channel subfamily E regulatory subunit 1)
- CACNA2D1 (calcium voltage-gated channel auxiliary subunit alpha2delta 1)
- KCNE4 (potassium voltage-gated channel subfamily E regulatory subunit 4)
- SNTA1 (syntrophin alpha 1)
- DLG1 (discs large MAGUK scaffold protein 1)

Identifier: GO:0060048
Synonyms: heart muscle contraction
Parent terms: is a striated muscle contraction; part of heart contraction
Child terms with annotated genes: cardiac muscle cell contraction (23)
